Organism: Mus musculus
Source: singleCellBase
Tissue: Skeletal muscle

Markers, PMID 31809738 (8):
- Pdgfra (platelet derived growth factor receptor, alpha polypeptide)
- Cd34 (CD34 antigen)
- Nestin-GFP
- Sca1
- Gli1 (GLI-Kruppel family member GLI1)
- Lepr (leptin receptor)
- Ly6a (lymphocyte antigen 6 family member A)
- Grem1 (gremlin 1, DAN family BMP antagonist)

Cell type: Mesenchymal cells, Skeletal muscle
Papers: Hic1 defines quiescent mesenchymal progenitor subpopulations with distinct functions and fates in skeletal muscle regeneration
